Gene set: p62
Species: Homo sapiens
Database: Harmonizome dataset GeneRIF Biological Term Annotations
Set type: biological term
Association: gene-biological term associations from literature-supported statements describing functions of genes
Measurement: association by literature curation

Genes (61):
PARN, GABARAPL2, SNCA, WDFY3, DCTN4, FBL, NUP62, GTF2E1, HDAC6, ARHGEF28, IGF2BP2, UBD, ATXN3, MTOR, DVL2, NFKB1, GTF2H4, EGLN3, TWIST1, KEAP1, NFE2L2, PARK7, CASP8, NBR1, IL1B,
ATP7B, ARFGEF1, TCF20, MAP3K3, CDK1, SQSTM1, NGF, ATXN1, FURIN, FBXO3, GTF2H1, ATG7, BCL2, KRAS, SPDEF, IAPP, HTT, KHDRBS1, IKBKG, NR1H4, PRKAA1, TRAF6, NUP214, BECN1, NUCLEOLIN,
MAP1LC3B, MAP1LC3A, TP53, MAPK8, PSEN1, PRKN, DRAM1, VDAC1, CALCOCO2, RIPK3, PRKCZ
